# monocarboxylate:sodium symporter activity

Organism: Homo sapiens
Source: Gene Ontology annotations
Aspect: molecular function
Evidence codes: IDA direct assay; IEA electronic annotation; ISS sequence or structural similarity

Enables the transfer of a solute or solutes from one side of a membrane to the other according to the reaction: monocarboxylate(out) + Na+(out) = monocarboxylate(in) + Na+(in).

Genes annotated directly (2):
- SLC5A12 (solute carrier family 5 member 12): enables, ISS
- SLC5A8 (solute carrier family 5 member 8): enables, IDA PMID:14966140; IDA PMID:15090606; IDA PMID:16729224; IDA PMID:16805814; 6 more

Further genes annotated to more specific terms (3):
- SLC6A8 (solute carrier family 6 member 8)
- A0AAG2SWV4
- SLC5A6 (solute carrier family 5 member 6)

Identifier: GO:0140161
Parent terms: is a organic acid:sodium symporter activity; is a monocarboxylic acid transmembrane transporter activity
Child terms with annotated genes: creatine:sodium symporter activity (2); pantothenate:sodium symporter activity (1)
